stroke, ischemic
Homo sapiens, Harmonizome dataset GAD Gene-Disease Associations

disease cluster belonging to disease group cardiovascular (Genetic Association Database)

Set type: disease
Association: gene-disease associations curated from genetic association studies
Measurement: genetic association by data aggregation from genome-wide association and other genetic association studies

Genes (42):
- MMP3 (matrix metallopeptidase 3)
- TLR4 (toll like receptor 4)
- CCL2 (C-C motif chemokine ligand 2)
- FGB (fibrinogen beta chain)
- F13A1 (coagulation factor XIII A chain)
- F12 (coagulation factor XII)
- ICAM1 (intercellular adhesion molecule 1)
- HLA-B (major histocompatibility complex, class I, B)
- ALOX5AP (arachidonate 5-lipoxygenase activating protein)
- F5 (coagulation factor V)
- CAPN10 (calpain 10)
- PLAT (plasminogen activator, tissue type)
- SLC9A1 (solute carrier family 9 member A1)
- CD14 (CD14 molecule)
- SELE (selectin E)
- EPHX2 (epoxide hydrolase 2)
- HLA-DRA (major histocompatibility complex, class II, DR alpha)
- IL1B (interleukin 1 beta)
- ITGB3 (integrin subunit beta 3)
- F7 (coagulation factor VII)
- FGA (fibrinogen alpha chain)
- PDE4D (phosphodiesterase 4D)
- PON1 (paraoxonase 1)
- NPR3 (natriuretic peptide receptor 3)
- SERPINE1 (serpin family E member 1)
- F2 (coagulation factor II, thrombin)
- SERPINA1 (serpin family A member 1)
- ITGA4 (integrin subunit alpha 4)
- NOS3 (nitric oxide synthase 3)
- IL6 (interleukin 6)
- GP1BA (glycoprotein Ib platelet subunit alpha)
- HLA-DQB1 (major histocompatibility complex, class II, DQ beta 1)
- HLA-DRB1 (major histocompatibility complex, class II, DR beta 1)
- MTHFR (methylenetetrahydrofolate reductase)
- APOE (apolipoprotein E)
- TNF (tumor necrosis factor)
- ITGA2B (integrin subunit alpha 2b)
- CRP (C-reactive protein)
- PROZ (protein Z, vitamin K dependent plasma glycoprotein)
- ACE (angiotensin I converting enzyme)
- ITGA2 (integrin subunit alpha 2)
- MIF (macrophage migration inhibitory factor)
